Relations of Homo sapiens PARP9 in MSigDB transcription factor motif sets, through Pathway Commons

PARP9 has its expression controlled by IRF1; IRF2; IRF7; IRF8; STAT1; STAT2.